Organism: Homo sapiens
Source: miEAA, miRTarBase mature

microRNAs (1):
hsa-miR-218-5p

microRNA set: KIRREL3
